Gene set: sex chromosome (GO:0000803)
Species: Caenorhabditis elegans
Database: WormEnrichr library GO Cellular Component GeneRIF Predicted zscore
Set type: genes predicted for the term from their co-expression with genes already linked to it

Genes (200):
evl-14, T09B9.1, cec-5, icp-1, tam-1, ung-1, vrk-1, Y45G5AM.7, mys-1, lin-35, trr-1, mes-4, W05H9.2, ergo-1, jmjd-2, gon-14, nrde-3, mcm-10, F12F6.1, F28H6.4, smc-5, mis-12, nasp-2, hst-6, apr-1,
kle-2, rpa-1, brc-1, cyk-4, sdc-1, set-25, baz-2, ZK154.5, lmn-1, fzy-1, patr-1, tba-1, isw-1, gfl-1, plk-1, rbbp-5, npp-10, top-1, K09E9.3, smk-1, brf-1, syf-3, cdk-1, meg-2, tlk-1,
nrd-1, swsn-4, rnr-1, lin-65, attf-2, coh-1, lag-1, set-1, pole-1, swsn-2.2, npp-21, pap-1, pig-1, eri-1, lin-53, swsn-6, pcmd-1, smc-4, amx-1, mrg-1, sur-2, C41D11.3, unc-40, meg-3, F40F8.11,
sftb-1, Y106G6H.6, tim-1, prp-8, smrd-1, mcd-1, citk-1, gon-4, swsn-9, zen-4, hrpf-2, hasp-1, cam-1, bmk-1, gei-6, ekl-5, fcd-2, pqn-65, capg-1, set-2, mcm-3, cyb-1, citk-2, mtm-3, xpo-1,
hsr-9, jhdm-1, lex-1, inx-3, dnj-5, ska-1, dcap-2, R09F10.3, ddx-17, srgp-1, top-2, spt-16, mcm-7, F54D5.5, spr-3, lsy-12, C50F2.2, rtfo-1, rif-1.1, F10E9.3, wdr-5.1, pcn-1, rad-54.L2, drsh-1, C47E8.4,
hel-1, ztf-8, alg-2, efl-1, toe-2, snpc-4, prp-17, cyy-1, pola-1, scc-1, ani-1, cdl-1, lin-54, orc-4, emb-5, F44E2.7, bub-3, F16B12.6, dsh-2, R07E4.5, hcf-1, cdc-5L, hlh-2, set-21, ceh-83,
ccep-97, ctf-4, capg-2, ndc-80, apc-1, swsn-7, ctr-9, bet-2, rig-4, dpl-1, htz-1, cdk-4, hcp-6, mcm-6, panl-3, phf-10, sna-2, adr-1, bltp-2, ubr-5, aph-1, ced-4, smc-3, C01G6.3, let-418,
mcm-4, rbr-2, ssup-72, asd-1, mig-14, npp-8, C35E7.5, cfp-1, B0205.9, pbrm-1, ced-9, cdh-4, chdp-1, pri-1, sin-3, dscc-1, athp-2, noca-1, lsd-1, phf-15, pqe-1, dsb-2, rnh-2, skp-1, mbtr-1
